GO term: ATPase-coupled intramembrane lipid carrier activity
Species: Arabidopsis thaliana
Database: Gene Ontology annotations
Description: Catalysis of the movement of lipids from one membrane leaflet to the other, driven by ATP hydrolysis. This includes flippases and floppases.
Identifier: GO:0140326
Parent terms: is a intramembrane lipid carrier activity; is a ATP-dependent activity
Child terms with annotated genes: flippase activity (3); floppase activity (1)
Aspect: molecular function
Evidence codes: EXP inferred from experiment; IBA biological aspect of ancestor; IEA electronic annotation

Genes annotated directly (1):
- ALA1 (aminophospholipid ATPase 1): enables, EXP PMID:11148289; IEA; IBA

Genes annotated directly: enables, IEA; IBA (11):
ACA.l, ALA2, ALA3, AT1G17500, AT1G26130, AT1G54280, AT1G68710, AT1G72700, AT3G13900, AT3G25610, AT3G27870
